L-glutamate biosynthetic process
Nakaseomyces glabratus CBS 138, Gene Ontology annotations

The chemical reactions and pathways resulting in the formation of L-glutamate, the L enantiomer anion of 2-aminopentanedioic acid.

Identifier: GO:0097054
Synonyms: L-glutamate anabolism; L-glutamate biosynthesis; L-glutamate formation; L-glutamate synthesis
Parent terms: is a glutamate metabolic process; is a glutamate family amino acid biosynthetic process; is a dicarboxylic acid biosynthetic process
Aspect: biological process
Evidence codes: IEA electronic annotation

Genes annotated directly (1):
- GLT1 (glutamate synthase (NADH)): acts upstream of or within, IEA
